Curated Gene Ontology annotations of one organism
Evidence codes: IDA direct assay

(+)-lariciresinol biosynthetic process (biological process, GO:1902132)
- PLR_Fi1 (Bifunctional pinoresinol-lariciresinol reductase): involved in, IDA PMID:8910615

(+)-lariciresinol catabolic process (biological process, GO:1902131)
- PLR_Fi1: involved in, IDA PMID:8910615

(+)-pinoresinol catabolic process (biological process, GO:1902125)
- PLR_Fi1: involved in, IDA PMID:8910615

(-)-secoisolariciresinol biosynthetic process (biological process, GO:1902138)
- PLR_Fi1: involved in, IDA PMID:8910615

lignan biosynthetic process (biological process, GO:0009807)
- Q94KL7 (Secoisolariciresinol dehydrogenase): involved in, IDA PMID:11278426
- PLR_Fi1: involved in, IDA PMID:8910615

lariciresinol reductase activity (molecular function, GO:0010284)
- PLR_Fi1: enables, IDA PMID:8910615

pinoresinol reductase activity (molecular function, GO:0010283)
- PLR_Fi1: enables, IDA PMID:8910615

secoisolariciresinol dehydrogenase activity (molecular function, GO:0120529)
- Q94KL7: enables, IDA PMID:11278426

Organism: Forsythia x intermedia
